Organism: Homo sapiens
Source: miEAA, miRTarBase mature

microRNAs (1):
hsa-miR-26b-5p

microRNA set: SIDT1
